Transcription factor: IRX4 (iroquois homeobox 4)
Species: Homo sapiens
Database: ChEA3 tissue library, lung
Content: genes co-expressed with the factor in samples of this tissue

Co-expressed genes (300):
U82695.5 AC255093.1 CTC-295J13.3 ALPG SSX4 SSX4B PNMA5 AGKP1 TGM3 BNC1 EPPK1 NECTIN1 PKP1 RP11-368J22.2 PTHLH SPINK5 DQX1 SLC1A3 FAT2 COL17A1 KRT24 SACK1B PAX9 PRICKLE1 IL20RB
PEAR1 LAMA3 RP11-62G11.1 IRF6 KRT16P6 TERT KRT6C SFN LAMB3 EGLN3 RBMY3AP LAMC2 TCF20 RPL23AP54 SLC4A3 ITGB4 COL7A1 TNS4 PTPRZ1 TGM1 PNCK GJB6 UGT1A10 GJB2 DSC3
TP63 ARHGEF4 DUSP7 CERS3 MBD1 ARTN TRPS1 GJB3 GLRX5 CHMP4BP1 VARS2 DUOX2 CEP170B DNM1P47 KRT5 PLCH2 IGF2R DSG3 FZD10 PANK3 ANXA8 PPIP5K1 CLSTN1 SEC14L2 PLCG1
FBXO9 MTSS1 SEPTIN8 POTEF SLC6A8 CYP2D8P HMGCR AL109923.1 DLG5 RBBP8 RP11-831F12.3 SACK1C SERPINB5 RP11-823P9.3 SLC2A1 TEX13B FAM110C FERMT1 PCDH19 MAP3K4 KRABD3 HOXD10 PGLYRP3 RP5-1050K3.3 NOL6
DLG1 KRT16P5 RP11-390P2.2 GNRHR RP11-288C17.1 BRD9 SPEN MDN1 PTGFRN CEP72 MICALL1 RPSAP64 PLEKHG5 SLC39A6 OR10Y1P CLASP1 PERP DMRTA2 MN1 CELSR2 SLC6A10P SLC38A4 EFNB1 UGT1A5 NUP50
ICE1 NSD1 HLA-V KRT16 COXFA4L2 H1-4 H1-5 AC104650.1 RP11-3J11.1 MXRA5 CYCSP6 HTR7 NLRP3P1 KRT14 SETP21 SERPINB13 PORCN JAG2 PNLIPRP3 LY6D CLTCL1 BICD2 USP31 SQLE SDK1
POLE MARK1 H2BC14 CALML3 RP11-497H16.5 JAG1 MOCOS ARHGAP5 FBXO2 ABCA13 RP11-697E23.1 PLCB3 MAPK6 FGFBP1 TEAD4 GRHL3 H1-2 DNAJB3P ACAT2 IL1A PHB1P2 GJB5 CAMSAP2 TBX1 RP11-132M7.2
OR11J5P SOHLH1 S100A2 RTTN KRT17 NAB1 S100A14 POTEE CLCA2 LUZP1 RP11-310H4.6 H2AC14 MZT1P1 ALOXE3 MICAL3 DIP2B TCF19 RP11-201O14.2 KIAA1671 IGF2BP2 GAS1 AC009274.6 SMARCA4 HEY2 MKI67
RP11-393K19.1 KIF24 H1-3 MTOR DSCAM UBXN7 SLC7A1 CKMT1A FOXK2 AMOTL1 PAK6 PTK2 ITPR3 CKMT1B KNL1 SBF1 SNRPGP4 ENTPD7 CAPNS2 GPSM2 FHIP1A RP1-127L4.10 RP11-299L17.1 GPR87 CYP51A1
PHLDB2 MAP3K7 HMGCS1 ITCH KNTC1 HR CCHCR1 TP73 HIF1A DUSP9 PGAP1 PROSER2 FRMD6 UBR4 SOWAHC FBLIM1 STARD4 H2AC18 TENM2 RALGAPB NIPBL LRP4 EFCAB8 ADNP2 OSBP2
RP11-712B9.6 CLTB TOPBP1 CSNK1G2P1 CTD-2083E4.5 PKP3 APBB2 NEMP1 ATP11B KIF7 CELSR1 HOMER3 CHD6 NUP205 SOCS4 PHGDH STK24 CDK5RAP2 H3C2 NF1P8 COL16A1 KTN1 PPP6R2 DROSHA IGFBP2
ASAP2 SDC1 PLEKHG3 SPINK6 ZDBF2 ZFYVE9 CDCP1 PPP1R1AP2 SLC27A6 NSD2 AC002075.3 CHAF1A KRT6A H2AC13 PPP1R13L H3C4 NIN ZNF436 WDR27 MFN2 MTA1 RP11-495P10.9 PLK4 WDHD1 TOP3B
